GO0004697 protein kinase c activity
Homo sapiens, miEAA, miRWalk GO mature

microRNAs (31):
- hsa-miR-17-3p
- hsa-miR-197-3p
- hsa-miR-96-5p
- hsa-miR-155-5p
- hsa-miR-148b-3p
- hsa-miR-20a-5p
- hsa-miR-24-2-5p
- hsa-miR-375-3p
- hsa-miR-615-3p
- hsa-miR-215-5p
- hsa-miR-505-3p
- hsa-let-7b-5p
- hsa-miR-93-5p
- hsa-miR-192-5p
- hsa-miR-193b-3p
- hsa-miR-335-5p
- hsa-miR-92a-3p
- hsa-miR-17-5p
- hsa-miR-124-3p
- hsa-miR-31-5p
- hsa-miR-505-5p
- hsa-miR-1226-3p
- hsa-miR-425-3p
- hsa-miR-205-5p
- hsa-miR-342-3p
- hsa-miR-324-3p
- hsa-miR-1-3p
- hsa-miR-484
- hsa-miR-9-5p
- hsa-miR-26b-5p
- hsa-miR-21-5p
